Organism: Drosophila melanogaster
Source: Alliance of Genome Resources curated wild-type expression

Genes expressed here (1):
- Ten-m (Tenascin major): (wandering third instar larval stage, immunohistochemistry) PMID:9142491

Structure: presumptive posterior notal wing process
Region of the wing disc that will develop into the posterior notal wing process.
Identifier: FBbt:00084586
Parent terms: is a anlage; is a cuboidal/columnar epithelium; part of mesothoracic tergum primordium
